# tight junction assembly

Organism: Danio rerio
Source: ZFIN single-gene phenotypes, by affected structure or process
Aspect: biological process

A cellular process that results in the aggregation, arrangement and bonding together of a set of components to form a tight junction. A tight junction seals cells together in an epithelium in a way that prevents even small molecules from leaking from one side of the sheet to the other.

Genes whose perturbation gives this phenotype (2):
- myo5b (myosin VB): (increased occurrence) myo5b<tt221/tt221> ZDB-PUB-210928-19; (increased occurrence) myo5b<t30834/t30834> ZDB-PUB-210928-19; (increased occurrence) myo5b<t30835/t30835> ZDB-PUB-210928-19
- rhs: (increased occurrence) rhs<t30505/t30505> ZDB-PUB-210928-19

Identifier: GO:0120192
Synonyms: occluding cell junction assembly; occluding junction assembly
Parent terms: is a cell-cell junction assembly; is a tight junction organization
